Set: Interleukin-3, 5 and GM-CSF signaling
Species: Homo sapiens
Database: Harmonizome dataset Reactome Pathways 2014
Link: http://www.reactome.org/PathwayBrowser/#/R-HSA-512988
Set type: pathway

Genes (45):
PIK3R3, BLNK, STAT5A, JAK3, INPP5D, GAB2, LYN, INPPL1, SYK, GRB2, IL3RA, TEC, IL2RA, CRKL, STAT5B, PIK3CD, PIK3CB, YES1, IL2, CSF2, JAK1, CSF2RB, IL5, HRAS, PIK3R2,
IL2RG, PIK3CA, SHC1, PTPN6, PTPN11, RAPGEF1, PRKACA, IL2RB, IL5RA, CRK, YWHAZ, FYN, HCK, PIK3R1, CBL, VAV1, CSF2RA, SOS1, IL3, JAK2
